Organism: Bos taurus
Source: Gene Ontology annotations
Aspect: molecular function
Further genes annotated only to more specific terms: 1601
Evidence codes: EXP inferred from experiment; IBA biological aspect of ancestor; IEA electronic annotation; ISS sequence or structural similarity

Genes annotated directly (10):
- A0A3Q1MBC6: enables, IBA
- APEX1 (apurinic/apyrimidinic endodeoxyribonuclease 1): enables, IEA; ISS
- CPSF3 (cleavage and polyadenylation specific factor 3): enables, IEA; ISS
- CSN2 (casein beta): enables, EXP PMID:7305393
- DPM1 (dolichyl-phosphate mannosyltransferase subunit 1, catalytic): enables, ISS
- FBP1 (fructose-bisphosphatase 1): enables, ISS
- HMGCL (3-hydroxy-3-methylglutaryl-CoA lyase): enables, ISS; IEA
- HRG (histidine rich glycoprotein): enables, IEA; ISS
- HSPE1 (heat shock protein family E (Hsp10) member 1): enables, IBA
- MBLAC1 (metallo-beta-lactamase domain containing 1): enables, ISS

Genes annotated directly: enables, IEA (371):
MCCC1, RNF175, MBNL3, PDE2A, HERC2, GTPBP4, PPM1N, NSF, F1MNQ4, PDE3B, GTPBP3, UQCRC1, ALOX5, ATP7B, THOP1, ALOX12E, ZRSR2Y, A0A3Q1MCJ8, G5E5K7, ZC3H15, NUDT19, WDFY1, NUDT13, BIRC2, NUDT2,
ZMAT5, MOCS1, RNF112, FGD3, UNKL, ZC3H12A, TRIM3, ZFYVE21, RC3H1, ZNF711, EXO1, LENG9, APIP, SUCLA2, RNF220, MBNL1, UNK, ZC3HAV1, RC3H2, ITPK1, AGMAT, ANKFY1, PDE4D, PDE6B, PRDM1,
GART, METAP2, PCCA, JMJD1C, TRIM21, GNAL, ARG2, DDHD2, RBM22, ZFYVE9, PITPNM1, PDE6C, ALOX12, FGD6, RAD50, HAAO, ALAD, PPM1M, PDE7A, CBLB, LOC101905254, POLM, MUTYH, GNAS, IDO2,
SMAP1, LOC512869, FGD1, DRG2, ZFYVE27, CDK5RAP1, PITPNM3, ZC3H12B, ACACB, ZC3H8, MTR, PARN, ZGPAT, RUFY1, KDM7A, METAP1, A0AAA9T4D8, BRCA1, LOC132342096, NUDT4, B4GALT6, PDE1A, ZFYVE1, UPF1, ACP7,
A0A3Q1MMG2, PDE11A, GNAQ, NAIP, MKRN2, PHF8, NPEPL1, DUS3L, NUDT16, B4GALT4, LNX2, AOX2, WDFY3, PDE4A, CNPY4, GNAT1, MGRN1, DPH3, RNF207, RBM27, KDM4C, FYCO1, PPM1J, DRG1, TYW5,
ZC3H3, TIPARP, TAB1, ZC3HAV1L, MTMR3, SEC23IP, KDM2B, PHLPP2, TRIM10, CCS, RNF121, ZFYVE28, ANTXR2, CBL, HIF1AN, PITRM1, PDE4B, PPP1R10, ATP7A, TRMT44, MIB2, ACACA, NUDT15, PDE8A, A0AAA9SU86,
F6QK68, NUDT17, KDM5C, RIMKLA, ENDOU, POLL, PPTC7, XIAP, PDE7B, RNF168, AOX4, MTMR4, ENDOD1, ZC3H12C, HR, PDE4C, FAH, LNX1, ZMPSTE24, ADHFE1, ZC3H7A, GTPBP10, KDM2A, TNFRSF6B, NOB1,
ZFY, TDO2, PDE6A, TOPORS, ZFYVE19, PRR3, TRIM65, OPTN, SNN, PDE3A, OLA1, LOC524768, IDO1, A0ABI0NL66, GNA15, ARIH1, NUDT5, TOE1, CDKAL1, EXOG, TRAF4, NUDT12, CARNS1, NUDT14, TRPM2,
GNA12, NRP2, MIB1, LOC101905053, RTEL1, NRDC, PPM1E, A0A3Q1M7H9, ALOX15B, TYW1, RNF157, PDP2, DCP2, IMPDH1, KDM5B, CYBRD1, AOX1, A0A3Q1LMB1, ALOXE3, DDHD1, MKRN3, BIRC6, HGS, PDE9A, KDM3A,
HELZ, RNF8, SOD3, EEA1, RSAD1, TRMT13, NRP1, PPM1H, PLEKHF1, KDM4B, CAD, FGD5, NUP42, ARIH2, LOC768319, ZC3H12D, HECTD1, KDM6A, PITPNM2, LMAN2, UQCRC2, ZC3H10, ALOX12B, RFNG, GNS,
IMPDH2, RIMKLB, TRMT1, ZC3H4, LMAN2L, ATP13A5, GNAI1, JMJD4, MIPEP, TRABD2B, PAN3, PDE1C, PHF2, CHN1, ZC3H7B, BIRC7, ARG1, BSN, RNF180, JMJD7, NLN, DTX3L, RNF5, TGFBR2, ZFYVE26,
DTX4, ZFP36L1, DHX57, PRIM2, ZFYVE16, NUDT6, PPM1F, GNA13, NUDT18, DPEP2, XDH, MUS81, RNF40, FGD2, ENPP2, LOC100298830, PC, RNF113A, TRIM15, SOD2, RUFY2, TRAF2, METAP1D, PMPCB, ZFP36L2,
KDM3B, NUDT10, LAP3, KDM6B, MBNL2, CNOT4, SH3RF3, ZMYND10, NUDT9, FGD4, GNAI2, BIRC3, LOC132344466, MKRN1, ATP13A4, ZC3H14, CPS1, RNF20, NUDT7, IDE, PAPOLG, ENDOG, KDM5A, GLO1, A0A3Q1M132,
PP2D1, ZFP36, ATOX1, ZRSR2, RNF185, RAG1, NSMCE1, NT5E, PMPCA, TPP1, ZFX, MTG2, B4GALT5, LONRF3, PDE8B, NUDT21, RBSN, ZC3H6, ZC3H13, PPM1D, PLEKHF2, RNF10, MT4, PARP12, SOD1,
ENPP1, MMUT, WDFY2, LOC616308, U2AF1L4, ARMC1, CYB5B, ZC3H18, DCPH1, CPSF4, U2AF1, PIKFYVE, ALOX15, B4GALT3, ENPP3, KDM4A, PCLO, PHLPP1, PDE10A, CHN2, RBM26

Genes annotated directly: enables, IEA; IBA (8):
MT3 P55943 LOC101907769 P55942 MT2A MT1A LOC613358 MTNR1A

GO term: metal ion binding
Binding to a metal ion.
Identifier: GO:0046872
Synonyms: metal binding
Parent terms: is a cation binding
Child terms with annotated genes: magnesium ion binding (210); calcium ion binding (593); alkali metal ion binding (12); metal chelating activity (1); transition metal ion binding (975)
